AVOCADENOFURAN
Homo sapiens, Probes & Drugs

Targets (7):
- ALDH1A1 (aldehyde dehydrogenase 1 family member A1): biochemical pActivity 4.5
- FFP: biochemical pActivity 4.05
- FTL (ferritin light chain): biochemical pActivity 4.55
- HPGD (15-hydroxyprostaglandin dehydrogenase): biochemical pActivity 6.1
- RORC (RAR related orphan receptor C): biochemical pActivity 5.45
- TDP1 (tyrosyl-DNA phosphodiesterase 1): biochemical pActivity 8.0
- USP2 (ubiquitin specific peptidase 2): biochemical pActivity 4.9
